positive regulation of metanephric mesenchymal cell migration
Homo sapiens, Gene Ontology annotations

Any process that activates or increases the frequency, rate or extent of metanephric mesenchymal cell migration.

Identifier: GO:2000591
Parent terms: is a positive regulation of cell migration; is a regulation of metanephric mesenchymal cell migration
Regulates: positively regulates metanephric mesenchymal cell migration
Child terms with annotated genes: positive regulation of metanephric mesenchymal cell migration by platelet-derived growth factor receptor-beta signaling pathway (3)
Aspect: biological process
Evidence codes: IDA direct assay

Genes annotated directly (1):
- PDGFB (platelet derived growth factor subunit B): involved in, IDA PMID:10734101

Further genes annotated to more specific terms (2):
- PDGFA (platelet derived growth factor subunit A)
- PDGFRB (platelet derived growth factor receptor beta)
